# CGP7930

Organism: Homo sapiens
Source: DGIdb

Targets (7):
- HIF1A (hypoxia inducible factor 1 subunit alpha): DTC
- CYP1A2 (cytochrome P450 family 1 subfamily A member 2): DTC
- CYP3A4 (cytochrome P450 family 3 subfamily A member 4): DTC
- CYP2C19 (cytochrome P450 family 2 subfamily C member 19): DTC
- DRD1 (dopamine receptor D1): DTC
- TP53 (tumor protein p53): DTC
- GLP1R (glucagon like peptide 1 receptor): DTC
